CBLN4 (Homo sapiens): relations recorded in MSigDB transcription factor motif sets

CBLN4 has its expression controlled by AR; GTF3A; HNF4A; LEF1; MEF2A; NR2F2; NR3C1; PAX4; PITX2; TBP.